GO term: regulation of phosphatidylinositol dephosphorylation
Species: Macaca mulatta
Database: Gene Ontology annotations
Description: Any process that modulates the frequency, rate or extent of the chemical reaction involving the removal of one or more phosphate groups from a phosphatidylinositol.
Identifier: GO:0060304
Synonyms: regulation of phosphoinositide dephosphorylation
Parent terms: is a regulation of dephosphorylation; is a regulation of macromolecule metabolic process; is a regulation of phospholipid metabolic process
Regulates: regulates phosphatidylinositol dephosphorylation
Aspect: biological process
Evidence codes: IEA electronic annotation

Genes annotated directly (3):
- MTMR3 (myotubularin related protein 3): involved in, IEA
- MTMR9 (myotubularin related protein 9): involved in, IEA
- MTMR2 (myotubularin related protein 2): involved in, IEA
